cytokine secretion (GO:0050663)
Drosophila melanogaster, FlyEnrichr library GO Biological Process GeneRIF

Set type: genes linked to the term through PubMed papers that mention both

Genes (13):
dpp mthl10 mth Snap29 Dro Gbp1 egr sun cmpy scw upd2 gbb Dronc
